TG(20:3(5Z,8Z,11Z)/20:1(11Z)/22:5(4Z,7Z,10Z,13Z,16Z))
Homo sapiens, Harmonizome dataset HMDB Metabolites of Enzymes

Link: http://www.hmdb.ca/metabolites/HMDB51077
Set type: metabolite
Association: protein-metabolite associations by manual literature curation
Measurement: association by literature curation

Genes (34):
APOA1, APOA4, APOA5, APOB, APOC3, APOE, CD36, CEL, CES1, CETP, CPT1A, CPT1B, CPT2, DGAT1, DGAT2, LIPA, LIPC, LIPE, LIPF, LIPG, LPL, MGLL, MOGAT1, MOGAT2, MOGAT3,
MTTP, P4HB, PLB1, PNLIP, PNLIPRP1, PNLIPRP2, PNPLA3, PNPLA4, SLC27A1
